Organism: Gallus gallus
Source: Gene Ontology annotations
Aspect: biological process
Evidence codes: IEA electronic annotation

Genes annotated directly (1):
- SLC25A26 (solute carrier family 25 member 26): involved in, IEA

GO term: S-adenosyl-L-methionine transport
The directed movement of S-adenosylmethionine, S-(5'-adenosyl)-L-methionine, an important intermediate in one-carbon metabolism, into, out of or within a cell, or between cells, by means of some agent such as a transporter or pore.
Identifier: GO:0015805
Synonyms: S-adenosyl methionine transport; S-adenosylmethionine transport; SAM transport
Parent terms: is a sulfur compound transport
Child terms with annotated genes: S-adenosyl-L-methionine transmembrane transport (1)
